Curated Gene Ontology annotations of one organism
Evidence codes: IPI physical interaction

identical protein binding (molecular function, GO:0042802)
- csh (Carbon disulfide hydrolase): enables, IPI with UniProtKB:G0WXL9 PMID:22012399

Organism: Acidianus sp. A1-3
